Set: Rasmussen Syndrome
Species: Homo sapiens
Database: Harmonizome dataset DisGeNET Gene-Disease Associations
Link: https://www.disgenet.org/browser/0/1/0/C0393484
Set type: disease
Association: gene-disease associations curated from genetic association studies
Measurement: genetic association by data aggregation from genome-wide association and other genetic association studies

Genes (18):
- FCER2 (Fc epsilon receptor II)
- CTLA4 (cytotoxic T-lymphocyte associated protein 4)
- BDNF (brain derived neurotrophic factor)
- GRM3 (glutamate metabotropic receptor 3)
- PDCD1 (programmed cell death 1)
- ADORA1 (adenosine A1 receptor)
- NES (nestin)
- GRIA3 (glutamate ionotropic receptor AMPA type subunit 3)
- ADORA2A (adenosine A2a receptor)
- IFNG (interferon gamma)
- IFNAR1 (interferon alpha and beta receptor subunit 1)
- HMGB1 (high mobility group box 1)
- SOX2 (SRY-box transcription factor 2)
- TLR9 (toll like receptor 9)
- SLC1A2 (solute carrier family 1 member 2)
- SCN1A (sodium voltage-gated channel alpha subunit 1)
- BCL2 (BCL2 apoptosis regulator)
- ADK (adenosine kinase)
